# sex differentiation (GO:0007548)

Organism: Drosophila melanogaster
Source: FlyEnrichr library GO Biological Process GeneRIF Predicted zscore
Set type: genes predicted for the term from their co-expression with genes already linked to it

Genes (10):
BubR1 mu2 Nup214 pds5 Spc105R Nup98-96 Sym mld Nup154 rig
